Organism: Gallus gallus
Source: miEAA, miRBase Seed family mature

microRNAs (1):
- gga-miR-7476-3p

microRNA set: CACAACA
